Organism: Homo sapiens
Source: ChEA3 tissue library, all tissues
Content: genes co-expressed with the factor in samples of this tissue

Co-expressed genes (300):
APLN, BCL6B, ARHGEF15, ROBO4, DLL4, PCDH12, TIE1, ACVRL1, RASIP1, CDH5, GJA4, MCAM, ECSCR, HSPA12B, PLXND1, DOCK6, CLEC14A, ESAM, SHANK3, AC255361.1, MMRN2, NOTCH4, FLT4, PDGFB, RAMP2,
LYVE1, VWF, PTPRB, SEMA3G, DIPK2B, HYAL2, NHERF2, PECAM1, GPIHBP1, TP53I11, CD93, CASP12, AFAP1L1, HSPG2, FGD5, SOX17, JAG2, FAM43A, C2CD4B, FZD4, THSD1, ADGRF5, ADGRL4, FOXQ1, EXOC3L1,
GPR4, ENG, MYCT1, TNS2, EPAS1, EGFL7, NOS3, RHOB, RASGRP3, VWFP1, GIPC3, SLC2A1, PLVAP, LAMA4, SELE, SYNPO, HSPA1A, COL18A1, CD34, RRAS, CRIP2, PALMD, APCDD1, PTP4A3, CLDN5,
ADCY4, UBA52P5, ARAP3, LIMS2, LINC03043, APOLD1, FLT1, EMCN, RP11-163O19.8, HSPB6, COL4A2, SOX7, CCL14, ADAM15, PNPLA2, UNC5B, JCAD, MXD4, CYP51A1P3, MARK4, NPR1, ANGPT2, TEK, POTEKP, TM4SF18,
HTRA3, ECE1, RAMP3, TSPAN9, EPHB4, ACTG1P12, MTUS1, SEMA3F, TRARG1, FSCN1, ICAM2, CCM2L, GSN, HHIP, MFSD2A, ITM2A, SMTN, LRRC32, ID3, BOK, NUTM2F, ZNF358, TNS1, RAPGEF3, IGFBP7,
DCHS1, PLIN1, SELENON, CD300LG, AQP7, NR4A1, SORBS1, KLF17P1, MYZAP, UBE2M, EFNB2, NID1, BCAR1, MYO1C, C1QTNF5, KIF1C, DYSF, LIPE, LAMB2, PEAR1, TSPAN15, TNXB, DEPP1, DAB2IP, FOXC1,
TAOK2, RHOJ, C14orf180, MAP3K6, CASKIN2, NEURL1B, CKMT2, TGFBR2, RGS3, MAP3K11, SMAD6, PRR29, TMEM255B, GPD1, COL15A1, ANGPTL2, AC009299.5, PPP1R12C, PLIN4, DIPK1B, CDC42EP1, CDR2L, PCDH1, FBRSL1, SCARF1,
KIAA2013, PDGFRL, S1PR1, STARD8, TAMALIN, AC017081.1, AC017081.3, ZNF865, HDAC7, ADAMTS7, GNAI2, EHD2, THBD, ABCG2, TINAGL1, CHST1, MAST4, ARHGEF17, FBLIM1, EFEMP1, ARHGAP31, CD81, KRTAP3-1, NFIC, SAMD1,
BTNL9, LDB2, ITGA7, EHD4, RHOC, BMP6, NDST1, SORBS3, TNNI3, RASD1, PHLDB1, KANK3, CIDEC, VWA1, ALDH2, AOC3, TRIP10, KCNIP2, CHCHD10, KIF13B, RPS6KA2, LEP, PPP1R26P4, OR4N2, HSPB7,
VEGFB, RP11-536C10.12, LTBP4, ADIPOQ, AL513122.2, PTPRM, SHE, AQP1, LMO2, SEMA6B, CHRDL1, N4BP3, ARVCF, EVA1B, PALD1, NOP56, GASK1B, DOCK9, CAPNS1, ADGRA2, MEOX1, LPL, DVL1, SLC2A4RG, ESM1,
ERF, TMEM204, UTS2R, PGF, COL4A1, CD151, FURIN, RIPOR1, CLEC3B, ISM1, AGPAT2, SPNS2, SOD3, CYB5R3, ANKRD37, GJD3, AMMECR1L, ZNF503, PGAP6, TRIM8, TLE2, ERG, PPP1R13B, ATP6V0C, BMX,
LDB3, TSPAN18, MAPK11, HRC, PPM1F, SF3A2, FKBP1A, SASH1, PROCR, CPNE2, YBX3, VASH1, TCAP, C1QTNF1, TRIM47, NUCB1, ZNF787, S100A1, MYL3, KLF4, STUB1, HECW2, EDN1, RGCC, ABHD17A

Transcription factor: SOX18 (SRY-box transcription factor 18)
